Organism: Homo sapiens
Source: GenCC gene-disease validity submissions

Genes (1):
- SHOX (SHOX homeobox): moderate (unknown, Ambry Genetics); strong (x-linked, Labcorp Genetics (formerly Invitae)) PMID:12116254 PMID:15214013; supportive (autosomal recessive, Orphanet) PMID:12116254 PMID:20301394; strong (autosomal recessive, PanelApp Australia); 1 more

Disease: Langer mesomelic dysplasia
Identifier: MONDO:0009588
